Organism: Homo sapiens
Source: Enrichr library Rare Diseases AutoRIF Gene Lists
Set type: genes associated with a disease
Resource: https://amp.pharm.mssm.edu/geneshot/

Genes (26):
- ADA (adenosine deaminase)
- ANTXR1 (ANTXR cell adhesion molecule 1)
- ARSI (arylsulfatase family member I)
- AVP (arginine vasopressin)
- CASP1 (caspase 1)
- CBLIF (cobalamin binding intrinsic factor)
- CBS (cystathionine beta-synthase)
- CD4 (CD4 molecule)
- CD46 (CD46 molecule)
- EPCAM (epithelial cell adhesion molecule)
- GABRE (gamma-aminobutyric acid type A receptor subunit epsilon)
- GK (glycerol kinase)
- HP (haptoglobin)
- ITCH (itchy E3 ubiquitin protein ligase)
- KARS1 (lysyl-tRNA synthetase 1)
- KIT (KIT proto-oncogene, receptor tyrosine kinase)
- KY (kyphoscoliosis peptidase)
- MAL (mal, T cell differentiation protein (MAL blood group))
- MARS1 (methionyl-tRNA synthetase 1)
- MIP (major intrinsic protein of lens fiber)
- NODAL (nodal growth differentiation factor)
- PDC (phosducin)
- PON1 (paraoxonase 1)
- SCD (stearoyl-CoA desaturase)
- STAR (steroidogenic acute regulatory protein)
- TNF (tumor necrosis factor)

Gene list: Cutaneous anthrax
